Organism: Homo sapiens
Source: ChEA3, ARCHS4 co-expression library
Content: the 300 genes whose expression follows the factor's most closely across public RNA-seq samples

Co-expressed genes (300):
LRRC7, SRSF11, SLC4A10, PPP1R13B, ZBBX, USP9Y, DIRC3, POM121L2, FAM153A, HYDIN, DNAH6, LRRC8B, CFAP70, FZD3, IFT80, CDHR3, DNAH12, PCM1, FAM216B, DNAH10, EFHC1, CFAP43, DNAI1, DNAH2, DNAH9,
SAXO2, DNAH3, SPAG6, DRC1, VWA3A, CFAP91, MAP3K19, DTHD1, TMEM231, DNALI1, CFAP54, DNAH7, CLXN, DNAH5, CIMAP3, SPEF2, TUBA1A, TEKT1, ARMC3, ECT2L, SNTN, WSB1, CDH2, DNAAF1, UBXN10,
CCDC146, TAGLN3, CFAP46, MAP2, RSPH4A, DRC3, KIF21A, BRWD1, CFAP44, MAPK10, CFAP100, SPATA18, RUFY3, DNAH11, NWD1, OSBPL6, SYT16, SPAG17, MAGED4B, ARMC2, TUBB2B, NEK10, CFAP52, RSPH1, TRIM2,
LONRF2, CAPSL, TMEM67, ABCA13, CETN2, CFAP263, VWA3B, CFAP157, ABI2, CHST9, FANK1, TSPAN19, LRRIQ1, CCDC190, ARID4A, CFAP65, NREP, TPPP3, TTC3, CHRM1, PLCH1, USP14, MYEF2, TMEM232, FHAD1,
GPM6B, ANKRD66, CCDC17, NPAS3, ODAD2, SANBR, SCN1A, CHL1, ZMYND10, NBEA, MS4A8, MORN2, PFN2, SYT11, PLEKHS1, HNRNPDL, DYNC2H1, NOVA1, CAPS2, CIBAR2, CFAP45, DNAI2, SPAG8, TSPAN3, FNBP1L,
LDLRAD1, SPAG16, MAP6, DCC, CFAP126, MORN5, CCDC33, SUMO2P1, SOX11, CDO1, DZIP3, CSRNP3, IFT172, RABL2A, LRRC46, MAP1B, DPYSL5, ADGB, DCDC1, TTLL9, MPDZ, LRRC23, PHYHIPL, ZNF322, DCDC2B,
ODAD1, PPFIA2, RCN2, STOML3, GAS2L2, MARK1, LRRC71, APOBEC4, CTNNA2, NTRK2, PCDH9, PGAP1, WDR49, FAM227A, ADGRL3, FAM81B, MLLT11, ZFHX4, LRRC10B, RAB36, SKINT1L, PLEKHG7, CCDC40, FOXJ1, GSTA4,
IFT81, KIF1B, CLASP2, CACNG3, CRMP1, ZC2HC1A, RAPGEF2, AGBL2, CFAP206, STXBP5L, RP1, ADGRV1, STOX2, LRRC49, CFAP210, STK33, BRSK2, FSD1L, CYP4B1, ZNF474, WDR17, CFAP57, RABL2B, TMSB15A, NLGN1,
KIAA0408, LRRC4C, MAGED1, MAGED4, MAPK15, FOXG1, RPSAP9, MDH1B, PTN, NSUN7, CFAP73, CC2D2A, CFAP221, MARCHF6, CDHR4, SRGAP3, WDR38, ODF2L, ZNF532, PTGES3L, NME5, NPHP1, TIA1, DYNLRB2, TTYH1,
POU3F3, EFCAB6, PTPRD, SSBP2, ST8SIA2, ANKRD36, AK7, BRAFP1, CHD7, DNAI7, NEK11, PFN1, TMEM178B, QKI, CFAP144, PPIL6, GNG2, PCDHB2, LCA5, AUTS2, TRO, FXYD6, GRIN2B, RPL12, DYDC2,
NCAM1, TSNAXIP1, CEP126, LRRC59, PNMA1, AKAP6, ZNF292, ZNF608, TCTN1, ODAD4, APC, RFX4, SOX2, CXXC4, MLF1, ERICH3, BEX4, CBX5, SCHIP1, DNAL1, ARHGAP32, FEZ1, GRIA1, STMN1, SZRD1,
DCLK2, KIF27, WDR1, CFAP77, ELAVL4, ROPN1L, TCEAL7, PCDHGB6, MSMO1, EPHB1, CRISPLD1, TEX9, ANKUB1, EIF5A, PAK3, BBOF1, BAZ2B, DNAI3, FUT9, ZKSCAN1, TP53BP1, KIDINS220, PREPL, TTC29, ATAT1

Transcription factor: RFX3 (regulatory factor X3)
